Relations of Homo sapiens SUMO2P1 in curated interaction databases, through Pathway Commons

SUMO2P1 interacts with EWSR1 (BioGRID) [PMID 24999758].